Organism: Danio rerio
Source: Gene Ontology annotations
Aspect: biological process
Evidence codes: IGI genetic interaction; IMP mutant phenotype

Genes annotated directly (14):
- ca15b (carbonic anhydrase 15b): acts upstream of or within, IGI with cxcl12a PMID:25843033; IMP PMID:25843033
- cdh1 (cadherin 1, type 1, E-cadherin (epithelial)): acts upstream of or within, IMP PMID:16129886
- cftr (CF transmembrane conductance regulator): acts upstream of or within, IMP PMID:29930176
- dnd1 (DND microRNA-mediated repression inhibitor 1): acts upstream of or within, IMP PMID:12932328; IMP PMID:16129886; IMP PMID:26510515
- grip2a (glutamate receptor interacting protein 2a): acts upstream of or within, IMP PMID:24967891
- igf1rb (insulin like growth factor 1b receptor): acts upstream of or within, IMP PMID:17362906; IMP PMID:18566124
- igf2bp3 (insulin like growth factor 2 mRNA binding protein 3): acts upstream of or within, IMP PMID:34214072
- kdm6a (lysine demethylase 6A): acts upstream of or within, IMP PMID:23365460
- kdm6al (lysine (K)-specific demethylase 6A, like): acts upstream of or within, IMP PMID:23365460
- nanos3 (nanos homolog 3): involved in, IMP PMID:11691838
- pum3 (pumilio RNA-binding family member 3): acts upstream of or within, IMP PMID:19319195
- rgs14a (regulator of G protein signaling 14a): acts upstream of or within, IMP PMID:25049415
- stau2 (staufen double-stranded RNA binding protein 2): acts upstream of or within, IMP PMID:16513105
- tdgf1 (teratocarcinoma-derived growth factor 1): acts upstream of or within, IMP PMID:15068797

GO term: primordial germ cell migration
The orderly movement of a cell specialized to produce haploid gametes through the embryo from its site of production to the place where the gonads will form.
Identifier: GO:0008354
Synonyms: embryonic germ cell migration
Parent terms: is a cell migration; part of gamete generation
